# RT11284

Organism: Homo sapiens
Source: Harmonizome dataset DepMap CRISPR Gene Dependency
Set type: cell line
Association: gene-cell line associations by sensitivity of cell line to gene knockdown
Measurement: relative cell proliferation

Bladder Urothelial Carcinoma cell line (Cancer Dependency Map)

Genes (361):
LGR6, FGFR3, H2BW1, HES1, RYR2, UBASH3A, RIMKLB, PCDHGB4, PACC1, FITM1, USP47, TMEM260, SH3BP5, HAAO, ANO5, CIMAP1D, DSE, LAP3, ZDHHC15, TIAM1, CNTROB, CDRT15, KCNE1, SMYD1, MC3R,
CAPN9, SOX21, FBXW10B, RAB17, FBXO40, PRXL2A, SSX1, SLC26A11, ASXL3, TRPV5, H2BW2, ABCB10, EFEMP1, PIGK, STX11, DRD3, KIF24, CD3G, DKK3, PAX6, HDAC11, MYO15A, EEF1E1, NDUFV3, ATCAY,
PRSS3, NUDT14, MEF2A, SLC19A3, OR2T29, PFN2, WDR86, ADAMTS13, OR2G2, IER3, KRTAP13-1, ZNF114, UBASH3B, FTCD, WFIKKN2, CSNK1A1L, FBXO7, NCEH1, NTPCR, NT5C1A, PCDHA11, IGF2BP3, PDXDC1, GPR179, IPO4,
WNT5B, DOCK9, CACNG1, SPATA45, SMYD4, CCDC78, ATP2B4, WSB2, GATD3, CHRNB1, PCMTD2, SPINT2, RC3H1, UCKL1, TMPRSS9, ZNF629, ZNF408, CKAP2L, EIF4EBP1, SULF2, C1QTNF1, CAPN15, KCNK15, TNS1, TECPR1,
IGSF3, EIF2AK2, GARIN4, KLF7, MYBPC3, CORO2A, ING1, SRPK2, RGN, WFIKKN1, AGT, RFTN1, GZMB, TDP1, MICAL2, RREB1, CEP135, RIPOR2, GARIN1A, SLC6A20, CACNG2, IQCN, CXCL6, NR6A1, FSTL5,
MYL6B, DMPK, LAMB3, PSMD10, ZKSCAN7, SNX14, VANGL1, COG5, C1orf74, GPR37L1, HOXA11, KIF15, SEPTIN5, PIGT, TRIM72, TNFRSF13B, CA11, TP63, CHGA, SIPA1L2, TMBIM4, BCL2L2, ZBED6, PRR4, PRSS33,
PNMA5, ZBTB46, SAMD15, TRIM45, MANSC1, PKD1L1, ARMCX6, HMMR, FCMR, RAPGEFL1, KY, C1orf50, GRPR, MYH7, CENPV, CDC25A, C6orf141, CAPRIN1, NFASC, TPM4, ZNF780B, OPTC, CD109, ZSWIM1, LRRC23,
PSMA8, RFLNA, TCAF1, PRR22, FANCF, LDHAL6A, MCEE, FANCD2, GRHL2, PSENEN, RARG, PLCL1, CYP2A13, LAMA2, RABEPK, POU4F3, TPPP, OR2S2, LEFTY1, ANKRD28, FANCI, EPAS1, CALCB, WASHC2C, TPGS2,
PRR32, EXT1, CRYBB3, PABIR1, SLC5A7, ZIC5, ZNF10, WDR93, IRAK2, TMPRSS3, EXOC3L4, SHLD2, KIAA0319, DENND1A, NAF1, CPNE3, RANBP9, NBEAL2, EDEM2, FANCA, SLC6A6, PGAP2, RNF214, ARID1B, FGD5,
MACIR, IRF9, TUBB2A, THRB, FAS, EBI3, DLEC1, MATN3, SLC37A1, SYNCRIP, ARFGAP3, IFT122, LRRC32, RAG2, OR6V1, PTAR1, PPM1J, CR1L, SCMH1, MAIP1, SIPA1, SLC25A28, POLG2, RNF31, SBF1,
UNC80, PLG, GPR143, ARID5B, LRRK1, KIFBP, ETV7, STAT5A, RTKN, CEP170, RAB35, TMEM266, NPW, RPS6KA2, MSH5, FAM53B, HTR3D, TATDN3, ROPN1L, TAF4B, FUCA2, CCDC6, KATNA1, FUT3, FUT2,
FADS3, MOCOS, SPANXB1, C16orf96, SPATA20, TNNI1, NWD2, VTI1A, LRIG2, RAI14, TRMU, FYTTD1, ARIH2, FOXC1, DCLRE1A, ACOT12, CD44, MT1G, RRP1B, AKAP4, UBR3, NUAK2, NSMCE4A, SLC6A5, ODR4,
TCEAL5, ELL3, TAS2R60, RGS12, CHFR, SOX18, RAB31, PIK3R1, CEPT1, SP1, BEX5, ERCC4, PARP10, APH1A, DBN1, SPG21, MTMR14, CXCL2, KIFC3, CATSPER1, GET4, CYP4F2, HASPIN, SNX12, SIMC1,
PKN1, RHOH, SPRED3, KIAA1328, PHF10, PIGY, CCDC191, SLC35G1, CCP110, RMND5B, C16orf90, SFT2D2, TMEM151A, LHFPL7, LHX4, SLC6A4, KRTAP19-3, CMTM8, MEP1B, ZFAND3, C2orf69, PRTN3, OR5A1, CCR10, MAP3K6,
RHOB, TARM1, CIMAP2, WDR62, CACNA1G, ADAT2, BCL2L14, KDM3A, CEP85, FLT3, FAAP100

Link: https://depmap.org/portal/cell_line/ACH-001183
